PD181397
Homo sapiens, Probes & Drugs

Targets (7):
- GRIN1 (glutamate ionotropic receptor NMDA type subunit 1): biochemical pActivity 6.08
- GRIN2A (glutamate ionotropic receptor NMDA type subunit 2A): biochemical pActivity 6.08
- GRIN2B (glutamate ionotropic receptor NMDA type subunit 2B): biochemical pActivity 6.08
- GRIN2C (glutamate ionotropic receptor NMDA type subunit 2C): biochemical pActivity 6.08
- GRIN2D (glutamate ionotropic receptor NMDA type subunit 2D): biochemical pActivity 6.08
- GRIN3A (glutamate ionotropic receptor NMDA type subunit 3A): biochemical pActivity 6.08
- GRIN3B (glutamate ionotropic receptor NMDA type subunit 3B): biochemical pActivity 6.08
